microRNA set: Synaptoneurosome
Species: Mus musculus
Database: miEAA, RNALocate mature

microRNAs (43):
- mmu-miR-34c-5p
- mmu-miR-146a-5p
- mmu-miR-466a-3p
- mmu-miR-200b-3p
- mmu-miR-377-3p
- mmu-miR-99a-5p
- mmu-miR-126a-5p
- mmu-miR-183-5p
- mmu-miR-325-3p
- mmu-let-7b-5p
- mmu-miR-29c-3p
- mmu-miR-433-5p
- mmu-miR-34b-5p
- mmu-miR-218-5p
- mmu-miR-429-3p
- mmu-miR-301a-3p
- mmu-miR-134-5p
- mmu-miR-322-3p
- mmu-miR-297a-5p
- mmu-miR-323-3p
- mmu-miR-345-5p
- mmu-miR-101a-3p
- mmu-miR-339-5p
- mmu-miR-350-3p
- mmu-miR-29b-3p
- mmu-miR-153-3p
- mmu-miR-148a-3p
- mmu-miR-143-3p
- mmu-miR-425-5p
- mmu-miR-337-3p
- mmu-miR-467a-3p
- mmu-miR-125a-5p
- mmu-miR-219a-5p
- mmu-miR-351-5p
- mmu-miR-126a-3p
- mmu-miR-124-3p
- mmu-miR-182-5p
- mmu-miR-200c-3p
- mmu-miR-150-5p
- mmu-miR-19b-3p
- mmu-miR-145a-5p
- mmu-miR-451a
- mmu-miR-125b-5p
